Gene list: TG(18:1(9Z)/20:4(5Z,8Z,11Z,14Z)/20:4(5Z,8Z,11Z,14Z))[iso3]
Species: Homo sapiens
Database: Harmonizome dataset HMDB Metabolites of Enzymes
Link: http://www.hmdb.ca/metabolites/HMDB05463
Set type: metabolite
Association: protein-metabolite associations by manual literature curation
Measurement: association by literature curation

Genes (30):
- MGLL (monoglyceride lipase)
- CEL (carboxyl ester lipase)
- PNPLA3 (patatin like domain 3, 1-acylglycerol-3-phosphate O-acyltransferase)
- CPT1A (carnitine palmitoyltransferase 1A)
- PLB1 (phospholipase B1)
- CPT2 (carnitine palmitoyltransferase 2)
- LIPA (lipase A, lysosomal acid type)
- CES1 (carboxylesterase 1)
- LIPE (lipase E, hormone sensitive type)
- PNPLA4 (patatin like domain 4, phospholipase and triacylglycerol lipase)
- MOGAT3 (monoacylglycerol O-acyltransferase 3)
- LIPC (lipase C, hepatic type)
- LIPF (lipase F, gastric type)
- PNLIPRP1 (pancreatic lipase related protein 1)
- CPT1B (carnitine palmitoyltransferase 1B)
- P4HB (prolyl 4-hydroxylase subunit beta)
- PNLIPRP2 (pancreatic lipase related protein 2 (gene/pseudogene))
- LIPG (lipase G, endothelial type)
- PNPLA2 (patatin like domain 2, triacylglycerol lipase)
- PLIN4 (perilipin 4)
- PNLIPRP3 (pancreatic lipase related protein 3)
- GPAT3 (glycerol-3-phosphate acyltransferase 3)
- MTTP (microsomal triglyceride transfer protein)
- DGAT1 (diacylglycerol O-acyltransferase 1)
- PNLIP (pancreatic lipase)
- DGAT2 (diacylglycerol O-acyltransferase 2)
- LPL (lipoprotein lipase)
- MOGAT2 (monoacylglycerol O-acyltransferase 2)
- APOC2 (apolipoprotein C2)
- MOGAT1 (monoacylglycerol O-acyltransferase 1)
